multistep
Homo sapiens, Harmonizome dataset GeneRIF Biological Term Annotations

Set type: biological term
Association: gene-biological term associations from literature-supported statements describing functions of genes
Measurement: association by literature curation

Genes (79):
MAP1LC3A, PDGFB, BMI1, APC, SLCO1B3, CD44, TWIST2, CFTR, EZH2, BRCA1, TXN, BCL3, IRF1, ACKR1, PARP1, RASSF1, XPC, CCR5, DNM2, CXCR4, PMEL, RPA1, URGCP, ADAMTS13, SQSTM1,
DMD, SOCS3, CDKN2C, ETS1, TINF2, KRT7, SIRT2, NDUFS3, MIR155, STK24, AREG, ESR1, ATRIP, HMGCR, TERF2, TP53, CDH1, RET, ATXN3, ITGB3, APLP2, CDKN2A, IL1RN, AP2M1, NTRK2,
MGMT, BRCA2, GJB1, TERF1, PRDM2, ITGAV, CCR4, XPA, AIFM1, ID1, CYP2D6, TWIST1, CXCR1, ATXN7, CTSH, NFKB1, SMAD4, KIR3DL2, YAP1, STK38L, BCL11B, CXCL11, CXCL8, PLG, VWF,
NUP214, KRAS, GJA1, BECN1
